# torsion dystonia 6

Organism: Xenopus tropicalis
Source: Alliance of Genome Resources disease annotations
Evidence codes: IEA electronic annotation

A generalized dystonia that is characterized by early-onset generalised dystonia typically involing the craniocervical region with spasmodic dysphonia that has material basis in autosomal dominant inheritance of heterozygous mutation in the THAP domain containing 1 gene (THAP1) on chromosome 8p11.

Associated genes (1):
- thap1 (THAP domain containing, apoptosis associated protein 1): implicated via orthology, IEA based on THAP1 (Hsa), Thap1 (Mmu)

Identifier: DOID:0090039
Synonyms: DYT6; THAP1-RELATED DISORDER; Torsion dystonia adult onset mixed type
Parent terms: is a autosomal dominant disease; is a Dystonia Musculorum Deformans
